# decreased circulating follicle stimulating hormone level

Organism: Mus musculus
Source: Mouse Genome Informatics, Mammalian Phenotype annotations of single-gene genotypes

less than expected blood concentration of the hormone that, in females, stimulates the graafian follicles of the ovary and assists in follicular maturation and the secretion of estradiol; in the male it stimulates the epithelium of the seminiferous tubules and is partly responsible for spermatogenesis

Genes whose perturbation gives this phenotype (27):
- Sirt1 (sirtuin 1): Sirt1<tm1Mcby>/Sirt1<tm1Mcby> PMID:18987333
- Kiss1 (KiSS-1 metastasis-suppressor): Kiss1<tm1Coll>/Kiss1<tm1Coll> PMID:17563351; Kiss1<tm1Rla>/Kiss1<tm1Rla> PMID:17595229
- Ggt1 (gamma-glutamyltransferase 1): Ggt1<tm1Zuk>/Ggt1<tm1Zuk> PMID:11089562
- Lin28a (lin-28 homolog A): Lin28a<tm1Egm>/Lin28a<tm1Egm> PMID:23378032
- Npepps (aminopeptidase puromycin sensitive): Npepps<goku>/Npepps<goku> PMID:11376114
- Cdk4 (cyclin dependent kinase 4): Cdk4<tm1Bbd>/Cdk4<tm1Bbd> PMID:10319860
- Chd7 (chromodomain helicase DNA binding protein 7): Chd7<Gt(S20-7E1)Sor>/Chd7<+> PMID:21596839
- Lep (leptin): Lep<tm1.2Gvcao>/Lep<tm1.2Gvcao> PMID:25116704
- Foxn1 (forkhead box N1): Foxn1<nu>/Foxn1<nu> PMID:11259083
- Ntrk2 (neurotrophic tyrosine kinase, receptor, type 2): Ntrk2<tm1Rohr>/Ntrk2<tm1Rohr> PMID:15013804; Ntrk2<tm1Rohr>/Ntrk2<+> PMID:15013804
- Six6 (sine oculis-related homeobox 6): Six6<tm1Rsd>/Six6<tm1Rsd> PMID:21228153
- Cga (glycoprotein hormones, alpha subunit): Cga<tm1Sac>/Cga<tm1Sac> PMID:7544315
- Lhcgr (luteinizing hormone/choriogonadotropin receptor): Lhcgr<tm1.1Pnara>/Lhcgr<+> PMID:23861372
- Nos1 (nitric oxide synthase 1, neuronal): Nos1<tm2Plh>/Nos1<tm2Plh> PMID:12072412
- Fshb (follicle stimulating hormone beta): Fshb<tm1Zuk>/Fshb<tm1Zuk> PMID:9020850
- Gnrhr (gonadotropin releasing hormone receptor): Gnrhr<hh>/Gnrhr<hh> PMID:15625238; Gnrhr<Gt(181A6)Cmhd>/Gnrhr<Gt(181A6)Cmhd> PMID:20068010; Gnrhr<tm1.1Bhr>/Gnrhr<tm1.1Bhr> PMID:22918878; 2 more
- Prop1 (paired like homeodomain factor 1): Prop1<df>/Prop1<df> PMID:590190
- Ar (androgen receptor): Ar<tm4(AR)Dmr>/Y PMID:16400023
- Inha (inhibin alpha): Inha<tm1Bay>/Inha<tm1Bay> PMID:12855748
- Vip (vasoactive intestinal polypeptide): Vip<tm1Clw>/Vip<tm1Clw> PMID:17592029
- Tac2 (tachykinin 2): Tac2<tm1Tigm>/Tac2<tm1Tigm> PMID:25574869
- Kiss1r (KISS1 receptor): Kiss1r<tm1Coll>/Kiss1r<tm1Coll> PMID:14573733; Kiss1r<tm1Rla>/Kiss1r<tm1Rla> PMID:17595229; Kiss1r<tm1.1Lex>/Kiss1r<tm1.1Lex> PMID:22067321
- Tacr3 (tachykinin receptor 3): Tacr3<tm1Jasi>/Tacr3<tm1Jasi> PMID:22253416
- Jund (jun D proto-oncogene, AP-1 transcription factor subunit): Jund<tm1Mya>/Jund<tm1Mya> PMID:10654608
- Nhlh2 (nescient helix loop helix 2): Nhlh2<tm1Irk>/Nhlh2<tm1Irk> PMID:9090387
- Usp26 (ubiquitin specific peptidase 26): Usp26<tm1Smoc>/Y PMID:30561524
- Gnrh1 (gonadotropin releasing hormone 1): Gnrh1<hpg>/Gnrh1<hpg> PMID:198666

Further genes annotated to more specific terms (3):
Acvr2a, Sod1, Amh

Identifier: MP:0002790
Synonyms: reduced circulating follicle stimulating hormone level
Parent terms: is a decreased circulating gonadotropin level; is a decreased circulating pituitary hormone level; is a decreased follicle stimulating hormone level
Child terms with annotated genes: suppressed circulating follicle stimulating hormone level (3)
